TPT1 (Homo sapiens): relations recorded in MSigDB transcription factor motif sets

TPT1 has its expression controlled by ATF6; CREB1; E4F1; GATA4; MAZ; SP1; SPZ1; VDR.